PPFIA3 (Homo sapiens): relations recorded in MSigDB transcription factor motif sets

PPFIA3 has its expression controlled by LEF1; MAZ; OR5I1; PITX2; TEF.